# MP_ABNORMAL_PRESACRAL_VERTEBRAE_MORPHOLOGY

Organism: Mus musculus
Source: MSigDB 2026.2.Mm, Mammalian Phenotype Ontology

any structural anomaly of the vertebrae anterior to the sacrum

Members (227):
1700093K21Rik, Acvr1, Acvr2b, Akap9, Arl4d, Asap1, Aspa, Asxl1, Asxl2, Atpaf2, Axin1, Bmal1, Bmi1, Bmp4, Bmp5, Bmp7, Bmper, Brdt, Btg2, Cacna1s, Cbx2, Ccn2, Cdk10, Cdx1, Cdx2,
Cdx4, Cert1, Chd7, Chrd, Chtop, Chuk, Cir1, Col10a1, Col2a1, Cpap, Cyp26a1, Dact1, Dchs1, Deaf1, Dhrs3, Dll1, Dll3, Dmrt2, Dnm3os, Dnmt3b, Dscc1, Dusp4, Dvl2, E2f6, Efna1,
Eya1, Fat4, Fbn1, Fgfr1, Fgfr2, Fgfr3, Fgfrl1, Fkbp8, Flnb, Foxc1, Fshr, Fst, Fstl1, Fuz, Gdf11, Gnai3, Gsc, Gsk3a, Gt(ROSA)26Sor, H13, Hells, Hotair, Hoxa10, Hoxa11, Hoxa3,
Hoxa4, Hoxa5, Hoxa6, Hoxa9, Hoxb2, Hoxb3, Hoxb4, Hoxb5, Hoxb6, Hoxb8, Hoxc10, Hoxc4, Hoxc6, Hoxc8, Hoxc9, Hoxd1, Hoxd11, Hoxd3, Hoxd4, Hoxd8, Hoxd9, Hs2st1, Hyal2, Idua, Ift140,
Igf2, Jarid2, Kat2a, Kat6a, Kmt2a, Kmt5b, Ky, Lasp1, Lfng, Lmnb1, Lmo4, Lrp5, Lrp6, Ltbp3, Mbtd1, Mecom, Mesp2, Mir196a-2, Mir196b, Mllt3, Msgn1, Mta1, Mtf2, Myf5, Myf6,
Myoz1, Nacc1, Ndc1, Ndrg2, Nell1, Nkx3-2, Noto, Npr2, Npr3, Nrarp, Pax1, Pbxip1, Pcgf2, Pcgf6, Pcsk5, Pdgfra, Pds5a, Pgap1, Pgap4, Phc1, Phc2, Phf20, Pik3cb, Pkdcc, Pnn,
Poc1a, Polb, Polr1e, Ppp5c, Prrx1, Psen1, Psip1, Ptk7, Pyy, Qrfpr, R3hdm1, Rab33b, Rai1, Rara, Rarb, Rarg, Rbm22, Ring1, Ripply1, Rnf2, Ror2, Rpl24, Rpl38, Rps7, Scmh1,
Scn8a, Scube3, Sema3a, Sf3b1, Sf3b4, Sgo1, Sh3pxd2a, Shh, Six1, Ski, Slc35a3, Slc6a5, Smarcad1, Sost, Sox11, Sox5, Sp3, Sp8, Spns2, Spp1, Stx8, Sumf1, Suz12, T, Tacc3,
Tapt1, Tasp1, Tbx1, Tbx15, Tbx18, Tbx6, Tcf15, Tenm4, Tert, Tfap4, Tm4sf19, Tnf, Tnfsf14, Tshz1, Twsg1, Usp14, Usp42, Vrtn, Wbp11, Wfikkn1, Wnt3a, Wnt7a, Wnt9a, Zbtb16, Zbtb40,
Zc3hc1, Zmpste24

Exact source: MP:0000459
